# negative regulation of MAPK cascade

Organism: Rattus norvegicus
Source: Gene Ontology annotations
Aspect: biological process
Evidence codes: IBA biological aspect of ancestor; IDA direct assay; IEA electronic annotation; IMP mutant phenotype; ISO sequence orthology; ISS sequence or structural similarity

Any process that stops, prevents, or reduces the frequency, rate or extent of signal transduction mediated by the MAPKKK cascade.

Genes annotated directly (15):
- Cav3 (caveolin 3): acts upstream of or within, ISO | involved in, IEA; ISO
- Dab2ip (DAB2 interacting protein): involved in, ISS; ISO
- Dusp1 (dual specificity phosphatase 1): involved in, IEA; ISS; ISS (happens during female meiotic nuclear division); ISO
- Dusp16 (dual specificity phosphatase 16): acts upstream of or within, ISO | involved in, IBA
- Igf1r (insulin-like growth factor 1 receptor): acts upstream of or within, ISO | involved in, ISS; ISO
- Mir21 (microRNA 21): involved in, IDA (occurs in brain) PMID:29696468
- Nf1 (neurofibromin 1): acts upstream of or within, ISO | involved in, ISS
- Pebp1 (phosphatidylethanolamine binding protein 1): involved in, IMP PMID:15886202; IBA
- Ppef2 (protein phosphatase with EF-hand domain 2): involved in, IBA; IEA; ISO
- Ppp5c (protein phosphatase 5, catalytic subunit): involved in, IDA PMID:20674765
- Psmd10 (proteasome 26S subunit, non-ATPase 10): involved in, ISS; ISO
- Rasgrf1 (RAS protein-specific guanine nucleotide-releasing factor 1): involved in, ISS PMID:17135267
- Sbno1 (strawberry notch homolog 1): involved in, ISS; ISO
- Spred1 (sprouty-related, EVH1 domain containing 1): acts upstream of or within, ISO | involved in, ISO
- Stmn3 (stathmin 3): involved in, IDA PMID:17135267

Genes annotated directly: involved in, ISO (18):
Apoe, Prdm15, Dusp3, Mir218-2, Trib1, Pik3r2, Abca7, Mir218-1, Pik3cb, Sh2b3, Prkcd, Il1b, Pparg, Sh3gl2, Mir26a1, Lax1, Cdk12, Lilrb4

Genes annotated directly: involved in, IEA (6):
Dok1, Spry2, Spry1, Spry4, Dok2, Rgs14

Genes annotated directly: acts upstream of or within, ISO (12):
Apc, Ash1l, Cav1, Efna1, Nf2, Nlrp6, P2rx7, Prkca, Ptpn6, Rnf149, Spred2, Spred3

Genes annotated directly: involved in, IBA (8):
- Dusp26 (dual specificity phosphatase 26)
- Dusp29 (dual specificity phosphatase 29)
- Dusp4 (dual specificity phosphatase 4)
- Dusp5 (dual specificity phosphatase 5)
- Dusp8 (dual specificity phosphatase 8)
- Pbp2 (phosphatidylethanolamine binding protein 2)
- Pp2d1 (protein phosphatase 2C-like domain containing 1)
- Styxl2 (serine/threonine/tyrosine interacting like 2)

Genes annotated directly: involved in, IEA; ISO (9):
- Smpd1 (sphingomyelin phosphodiesterase 1)
- Dag1 (dystroglycan 1)
- Irak3 (interleukin-1 receptor-associated kinase 3)
- Uchl1 (ubiquitin C-terminal hydrolase L1)
- Spry3 (sprouty RTK signaling antagonist 3)
- Trib3 (tribbles pseudokinase 3)
- Gba1 (glucosylceramidase beta 1)
- Dusp6 (dual specificity phosphatase 6)
- Cblc (Cbl proto-oncogene C)

Further genes annotated to more specific terms (118):
Abl1, Ace2, Adipoq, Aida, Akt1, Ankrd26, Arrb1, Atf3, Btn2a2, C1ql4, Cdk5rap3, Ceacam1, Chrna10, Chrna7, Chrna9, Cnksr3, Cryba1, Csk, Cyld, Dab2, Dact1, Dlg1, Dmd, Dnaja1, Dsg3,
Dusp10, Dusp7, Dusp9, Dynlt1, Eif3a, Emilin1, Epha4, Ephb2, Errfi1, Ezr, F2rl1, Fbln1, Fktn, Flcn, Foxm1, Foxo1, Gbp1, Gper1, Gps2, Gstp1, Hdac3, Hsph1, Igbp1, Igf1, Itch,
Itgb1bp1, Klf4, Klhl31, Lif, Lmo1, Lmo3, Lyn, Mapk7, Mapk8ip1, Marveld3, Mecom, Men1, Mir106a, Mir138-1, Mir138-2, Mir17, Mir185, Mir200c, Mir205, Mir20a, Mir221, Mir322, Mir322-2, Mir503, Mir503-2,
Miso1, Myc, Ncor1, Ndrg2, Nherf1, Nlrp12, Pafah1b1, Pbk, Pdcd4, Per1, Phb1, Pin1, Ppia, Ppial4d, Prkn, Prmt1, Psca, Ptpn1, Ptpn2, Ptpn22, Ptprc, Ptprr, Qars1, Ranbp9, Rgs2,
Rps6ka6, Sema6a, Sfrp4, Sh3rf2, Sirpa, Sirt3, Smad4, Synj2bp, Taok3, Tbc1d10c, Tlr4, Tlr9, Tnip1, Trem2, Vrk3, Wnk2, Xbp1, Zmynd11

Identifier: GO:0043409
Synonyms: down regulation of MAPK cascade; down regulation of MAPKKK cascade; down-regulation of MAPK cascade; down-regulation of MAPKKK cascade; downregulation of MAPK cascade; downregulation of MAPKKK cascade
Parent terms: is a regulation of MAPK cascade; is a negative regulation of intracellular signal transduction
Regulates: negatively regulates MAPK cascade
Child terms with annotated genes: negative regulation of stress-activated MAPK cascade (10); negative regulation of MAP kinase activity (6); negative regulation of JNK cascade (32); negative regulation of ERK1 and ERK2 cascade (94); negative regulation of ERK5 cascade (1); negative regulation of p38MAPK cascade (10)
